Organism: Homo sapiens
Source: Enrichr library GO Cellular Component 2026
Set type: genes annotated to a Gene Ontology cellular component
Resource: http://www.geneontology.org/

Genes (220):
ACADM, ACTB, ACTBL2, ACTG1, ACTL8, ADAM22, ADCY8, ADGRL1, ADGRL3, ALCAM, ALDH1A1, APP, ATCAY, ATOH7, ATP1A3, ATP2B3, ATP7A, AZIN2, BAG2, BIN1, BOC, BSG, BSN, C4A, CALB1,
CALCR, CCK, CCSAP, CD200, CD2AP, CDH2, CDK5, CDK5R1, CIB1, CLDN11, CNTF, CNTN1, CNTN2, CNTN4, CNTN5, CNTN6, CNTNAP2, COBL, COMT, CPNE6, CPT1C, CTNNA2, DAB2IP, DCTN1, DHX36,
DIP2B, DOCK7, DRD2, DSCAM, DSCAML1, DSP, DST, DTNBP1, DYRK1A, ELAVL4, EMB, EPHA4, EPHA5, EPHB2, FEZ1, FEZ2, FGF13, FMR1, GARS1, GHRL, GPER1, GRIK3, GRM2, GRM3, GRM7,
GSK3A, GSK3B, HCN1, HCN2, HCN3, HCN4, HDAC6, HMCN2, HTT, IGF1R, IGHMBP2, IGSF9, INSR, INSRR, JUP, KCNA2, KCNA3, KCNA4, KCNB1, KCNC2, KIF13B, KIF1A, KIF1B, KIF1C, KIRREL3,
L1CAM, LDLRAP1, LLGL1, LRP2, LRRK2, LRRTM1, MAP1A, MAP1B, MAP2, MAP4, MAP6, MAP7, MAP9, MAPK8, MAPK8IP3, MAPT, MME, MTMR2, MUL1, MYO1D, MYOT, MYPN, NCDN, NEFH, NEFL,
NEFM, NEXN, NF1, NFASC, NFIB, NPTN, NRCAM, NRP1, NRP2, NTRK1, NTRK2, NTRK3, OLFM1, OMP, OPRM1, PAK1, PALLD, PARK7, PCLO, PINK1, POTEE, POTEF, POTEI, POTEJ, PPT1,
PRICKLE2, PRKAA1, PRKAA2, PRPH, PRSS12, PTK7, PTPRO, PTPRS, RAB3A, RAB5A, RAP1GAP, RAP1GAP2, RET, RIN3, RNF6, ROBO3, ROBO4, ROR1, ROR2, RTN4RL2, RUFY3, SACS, SCN10A, SCN11A, SCN2A,
SCN8A, SCN9A, SEMA3A, SEMA6A, SEPTIN14, SEPTIN4, SETX, SHTN1, SLC18A2, SLC1A1, SLC38A7, SLC4A8, SLC5A7, SLC6A1, SLC6A2, SLC6A3, SLC8A1, SLC8A2, SLC8A3, SNCA, SPAST, SPG11, SRCIN1, SSNA1, SYAP1,
SYT1, SYT11, SYT13, SYT2, SYT4, SYT5, SYT7, SYT8, TAOK2, TGFB2, TH, TMEM108, TUBB3, UHMK1, UNC80, VIM, VSTM5, ZC3H14, ZFYVE27, ZPR1

Gene set: Axon (GO:0030424)
